# [pyruvate dehydrogenase (acetyl-transferring)]-phosphatase activity

Organism: Arabidopsis thaliana
Source: Gene Ontology annotations
Aspect: molecular function
Evidence codes: IDA direct assay

Catalysis of the reaction: O-phospho-L-seryl-[pyruvate dehydrogenase E1 alpha subunit] + H2O = L-seryl-[pyruvate dehydrogenase E1 alpha subunit] + phosphate.

Genes annotated directly (1):
- AT4G33920 (Protein phosphatase 2C family protein): enables, IDA PMID:33798747

Identifier: GO:0004741
Synonyms: [pyruvate dehydrogenase (lipoamide)] phosphatase activity; [pyruvate dehydrogenase (lipoamide)] phosphatase, intrinsic catalyst activity; pyruvate dehydrogenase (lipoamide) phosphatase activity
Parent terms: is a protein serine/threonine phosphatase activity
